NALM-6
Homo sapiens, Harmonizome dataset COSMIC Cell Line Gene Mutation Profiles

Set type: cell line
Association: gene-cell line associations by mutation of gene in cell line
Measurement: gene mutation by data aggregation

Genes (2317):
A1BG, A2ML1, AACS, AARSD1, AASDHPPT, ABCA1, ABCA10, ABCA13, ABCA3, ABCA4, ABCA6, ABCB10, ABCB11, ABCC12, ABCC4, ABCC8, ABCD1, ABCD2, ABCG5, ABCG8, ABHD13, ABI2, ABLIM3, ABR, ACACB,
ACCSL, ACE, ACKR5, ACOT13, ACP4, ACP5, ACSF2, ACSL4, ACSS2, ACTG2, ACTL9, ACTN2, ACVR2B, ADAM7, ADAMTS12, ADAMTS13, ADAMTS16, ADAMTS17, ADAMTS20, ADAMTS5, ADAMTS7, ADAMTS8, ADARB1, ADCY1, ADCY3,
ADCY5, ADD3, ADGRA2, ADGRB2, ADGRB3, ADGRF2P, ADGRF3, ADGRF4, ADGRG4, ADGRG6, ADGRL1, ADGRL2, ADGRV1, ADH7, ADRA2A, ADRM1, AEBP1, AFAP1L2, AFDN, AFF2, AFF3, AGAP1, AGAP3, AGAP6, AGBL5,
AGO4, AGTR1, AGXT2, AHCTF1, AHCYL2, AHNAK, AHNAK2, AHSG, AIMP2, AK9, AKAP13, AKAP14, AKAP6, AKIP1, AKR1B1, AKR1C1, AKR7A3, AKTIP, ALDH18A1, ALDH1A3, ALDH2, ALG11, ALG3, ALG9, ALOX5,
ALX4, AMER1, AMIGO2, AMIGO3, AMPD1, AMPD3, ANAPC1, ANGPTL6, ANK2, ANK3, ANKEF1, ANKFY1, ANKLE1, ANKRD1, ANKRD11, ANKRD13B, ANKRD13D, ANKRD17, ANKRD2, ANKRD26, ANKRD30A, ANKRD35, ANKRD52, ANKRD6, ANKRD62,
ANKZF1, ANO3, ANO4, ANO8, ANPEP, AP1AR, AP1G2, AP1M2, AP2A2, AP2B1, AP2M1, AP3B1, AP5Z1, APBA1, APBA2, APC, APOA4, ARAP1, ARFGAP1, ARFGEF3, ARFIP1, ARHGAP18, ARHGAP27, ARHGAP28, ARHGAP29,
ARHGAP33, ARHGAP40, ARHGAP9, ARHGEF10, ARHGEF17, ARHGEF18, ARID1B, ARID2, ARID4A, ARID5B, ARL17A, ARL4A, ARMC3, ARMC5, ARNT2, ARSJ, ART5, ASB15, ASB2, ASGR1, ASIC1, ASPHD2, ASRGL1, ASTN1, ATAD1,
ATAD3C, ATCAY, ATF6, ATG16L1, ATIC, ATL2, ATOSB, ATP10A, ATP10B, ATP13A4, ATP1A3, ATP2B1, ATP2B2, ATP2C1, ATP4A, ATP5F1C, ATP6V0A1, ATP7B, ATP8A2, ATP9A, ATP9B, AUH, AVPR1A, AVPR1B, B3GALT4,
B3GNT6, B3GNT8, B4GALNT1, BABAM2, BAIAP2L1, BAP1, BARX2, BBOX1, BBS12, BBS4, BBX, BCAP29, BCL11B, BCL6, BCL6B, BCL9, BCL9L, BCO2, BCORL1, BCS1L, BDP1, BEND3, BEST3, BHMT, BICD2,
BICDL1, BOC, BOD1L1, BOLL, BPIFB6, BRCA1, BRCA2, BRD1, BRDT, BRIP1, BRPF3, BSND, BSPRY, BSX, BTBD19, BTG2, C1QL3, C1QTNF2, C1QTNF9, C2CD3, C3AR1, C4A, C4B, C5AR1, C7,
CA2, CA6, CABYR, CACNA1E, CACNA2D3, CACNA2D4, CADM4, CADPS2, CALR, CAMKK2, CAMKV, CAMSAP3, CAMTA2, CAND1, CAPN11, CAPN14, CAPN5, CARD10, CASP5, CASQ2, CASZ1, CATSPERB, CATSPERG, CATSPERT, CAVIN2,
CBLC, CBY2, CC2D1A, CC2D1B, CCDC112, CCDC121, CCDC13, CCDC14, CCDC144CP, CCDC152, CCDC157, CCDC158, CCDC27, CCDC3, CCDC33, CCDC63, CCDC71, CCDC73, CCDC80, CCHCR1, CCKAR, CCL27, CCN3, CCNJL, CCNL2,
CCNY, CCPG1, CCSER2, CD163, CD163L1, CD1A, CD200R1, CD22, CD226, CD5, CD53, CD59, CD70, CD72, CD8B, CD93, CDC14B, CDC42EP2, CDC50B, CDCA2, CDCA8, CDH11, CDH12, CDH2, CDH22,
CDH23, CDH26, CDH4, CDH6, CDH8, CDH9, CDHR5, CDK19, CDKAL1, CDKL3, CDO1, CDYL, CEACAM16, CEACAM18, CEBPZ, CEL, CELA2B, CELA3A, CELSR1, CEND1, CENPB, CENPI, CENPT, CEP112, CEP120,
CEP128, CEP135, CEP162, CEP164, CEP350, CEP55, CEP85L, CERS1, CERS5, CERS6, CFAP100, CFAP36, CFAP46, CFAP65, CFD, CFTR, CGN, CHAF1A, CHAMP1, CHAT, CHD7, CHD9, CHFR, CHI3L1, CHI3L2,
CHIT1, CHMP2A, CHRNA4, CHRNA9, CHRNB3, CHST11, CHST6, CHST8, CHSY1, CIC, CIT, CLCC1, CLCN5, CLCNKB, CLDN1, CLDN14, CLDN7, CLEC12A, CLEC16A, CLEC4D, CLIP2, CLNK, CLOCK, CLU, CMAS,
CMKLR1, CNGA3, CNGA4, CNKSR3, CNOT1, CNTN2, CNTN3, CNTN5, CNTNAP5, CNTRL, COBL, COL11A2, COL12A1, COL14A1, COL16A1, COL1A1, COL1A2, COL22A1, COL27A1, COL2A1, COL4A1, COL4A2, COL4A4, COL4A5, COL5A1,
COL5A3, COL6A1, COL6A3, COLEC11, COMT, COPA, COPS7B, COQ5, COQ8A, COX6A1P2, CPAP, CPEB2, CPEB3, CPED1, CPLX2, CPNE2, CPNE4, CPNE6, CPO, CPSF1, CPT1B, CPT1C, CPXM2, CRACD, CRAMP1,
CRAT, CRBN, CREB5, CREBBP, CRELD1, CRHR1, CRIM1, CRIPTO, CROCC, CRPPA, CRYBB1, CRYGS, CSAD, CSHL1, CSMD1, CSMD3, CSNK1G2, CSPG4, CSRNP3, CTBP2, CTSB, CTTN, CUBN, CUL5, CWC27,
CXCL5, CYP11B2, CYP17A1, CYP1B1, CYP26B1, CYP39A1, CYP4F11, CYP4F3, CYP7A1, CYSLTR2, CYTH2, DAAM2, DAB2IP, DACH2, DACT1, DAGLA, DAPK1, DAPK2, DARS2, DAW1, DAZAP2, DBX1, DCAF4L2, DCAF5, DCHS1,
DCHS2, DCLK1, DCLK2, DCST2, DCTN4, DDI1, DDI2, DDX18, DDX21, DDX23, DDX24, DDX4, DDX43, DDX60, DDX60L, DECR1, DENND11, DENND1C, DENND2B, DENND4B, DEPDC5, DGCR2, DGKD, DHDDS, DHFR2,
DHRS4, DHRS4L2, DHRS7C, DIO2, DIO3, DIP2C, DIS3L, DIS3L2, DISC1, DISP3, DLAT, DLC1, DLD, DLG2, DLG5, DLGAP2, DLK2, DLL1, DLX5, DMAC2L, DMD, DMGDH, DMRT2, DMRT3, DNAH1,
DNAH10, DNAH11, DNAH12, DNAH17, DNAH2, DNAH3, DNAH5, DNAH6, DNAH7, DNAH8, DNAI2, DNAI7, DNAJA2, DNAJB1, DNAJB13, DNAJC10, DNAJC17, DNASE2B, DNM1, DNMT1, DOCK9, DOK6, DOT1L, DPYD, DPYSL5,
DRC2, DRC8, DRD3, DRP2, DSC3, DSCAM, DSP, DST, DUOX1, DUOX2, DUS1L, DUSP18, DUSP29, DVL3, DYSF, DZANK1, DZIP1, E2F4, E2F8, EBF2, ECPAS, EDN1, EEF1A1, EEPD1, EFHB,
EFL1, EGFR, EGR3, EHMT2, EIF2AK2, EIF2AK3, EIF2B3, EIF4G3, EIF5B, ELF3, ELF4, ELMO2, ELP3, EMILIN2, EML2, ENAM, ENGASE, ENTPD8, EOMES, EP300, EP400, EPB41L1, EPHA1, EPHA8, EPHB6,
EPHX1, EPN2, EPPK1, ERBB2, ERBB3, ERCC2, EREG, ERI3, ERN2, ESPL1, ESR2, ESRRA, ESRRB, ESYT1, ETV5, EVPL, EVX2, EXD1, EXOC1, EXOC2, EXOC5, EXOSC10, EXT2, EXTL2, EYA2,
EZH2, F11, FAAH, FAH, FAM135B, FAM13B, FAM149B1, FAM169BP, FAM170B, FAM181A, FAM182B, FAM193A, FAM20B, FAM20C, FAM47A, FAM47B, FAM50A, FAM78A, FAM81A, FANCD2, FANCM, FARP1, FAT1, FAT3, FAT4,
FBLN5, FBN1, FBN2, FBN3, FBRS, FBXO25, FBXO27, FBXO33, FBXO41, FBXO46, FBXO8, FBXW12, FCGBP, FCHSD1, FCRL4, FDFT1, FDXACB1, FEZF2, FGA, FGF14, FGFRL1, FGL2, FHDC1, FHIP1B, FHIP2B,
FHIT, FHOD3, FIG4, FIGN, FITM1, FLAD1, FLG, FLG2, FLI1, FLNB, FLNC, FLT4, FMN1, FMN2, FMNL2, FNDC1, FOLH1, FOLH1B, FOXC2, FOXE1, FOXE3, FOXJ2, FOXM1, FOXQ1, FOXRED1,
FRAS1, FREM1, FREM3, FRMD1, FRMPD3, FRS3, FSBP, FSCB, FURIN, FUS, FUT1, FUT2, FUT3, FZD5, FZD6, GAB1, GABBR2, GABRB3, GABRD, GAK, GALNT16, GALNT8, GALNTL6, GANAB, GAS6,
GAS7, GASK1A, GATA1, GATA3, GATAD2A, GBA1, GBP3, GBP6, GCM2, GDAP1L1, GDF10, GDPD4, GDPD5, GFPT2, GGT1, GGTLC1, GIGYF1, GIMAP8, GIPC3, GJA8, GJB5, GK, GKAP1, GLB1L2, GLE1,
GLI2, GLRA3, GLUD2, GLYATL1, GLYR1, GMNC, GNA12, GNA14, GNAO1, GNB2, GOLGA2, GOLGA6C, GOLGA6L2, GOLGA8R, GOLGB1, GORAB, GPAT4, GPATCH2L, GPHN, GPI, GPN3, GPR152, GPR155, GPR158, GPR171,
GPR179, GPR37L1, GPR6, GPRC5A, GPRIN3, GRAMD1A, GRAMD4, GRB7, GREB1, GRHL3, GRIA2, GRID2, GRIK4, GRIN1, GRIN2B, GRIN3B, GRIP2, GRK5, GRK6, GRM1, GRM5, GRXCR1, GSC2, GSR, GSTK1,
GTF2IRD2, GTSE1, GUCY1A2, GYS2, H2BC6, H2BW2, HABP4, HACL2, HAO2, HAPLN4, HAS2, HAVCR1, HBS1L, HCAR2, HCLS1, HCN4, HDAC1, HDAC10, HDAC4, HDAC6, HDAC9, HDC, HDGFL1, HDLBP, HEATR1,
HECTD1, HECW1, HECW2, HELZ2, HEPACAM, HERC2, HERC6, HEXA, HGFAC, HGSNAT, HHAT, HHIPL1, HHIPL2, HIP1, HIPK4, HIRA, HIVEP1, HIVEP2, HK2, HLA-DRA, HLA-DRB1, HLTF, HLX, HMCN1, HMX3,
HNF1B, HNRNPC, HNRNPM, HNRNPU, HNRNPUL1, HOMER2, HOOK2, HOXA3, HOXA5, HOXB2, HOXC11, HOXC13, HOXD12, HP, HPR, HPS5, HS3ST3B1, HSD17B3, HSPA12A, HSPB8, HSPG2, HTR3C, HTR5A, HTR7, HTRA2,
HUS1B, HYDIN, HYOU1, IBSP, ICAM3, ICAM4, IDH3G, IDO2, IFIT2, IFITM1, IFNAR1, IFNL2, IFRD1, IFT122, IGDCC4, IGF2BP2, IGF2R, IGFLR1, IGFN1, IGLON5, IGSF10, IGSF9, IGSF9B, IL18, IL36RN,
IL4I1, IL7, IMPA2, ING4, INO80D, INPP4B, INPP5F, INPPL1, INSR, INSRR, INTS5, INVS, IP6K1, IPCEF1, IQCN, IQSEC3, IRAG1, IRF4, IRGC, IRS1, IRX1, IRX2, ISG20L2, ITGA10, ITGA2,
ITGA2B, ITGA7, ITGAM, ITGAX, ITGB4, ITGB8, ITPR2, ITPRIP, ITSN1, ITSN2, JADE2, JCAD, JMJD7-PLA2G4B, JMJD8, JPH3, KALRN, KAT7, KATNIP, KBTBD12, KBTBD3, KCMF1, KCNA10, KCNC2, KCNF1, KCNH1,
KCNH5, KCNJ4, KCNK1, KCNMA1, KCNQ2, KCNQ4, KCNS2, KCTD8, KDM2A, KDM2B, KDM4D, KDM5A, KDM8, KDR, KEAP1, KIAA0319, KIAA0753, KIAA1671, KIAA1958, KIF13B, KIF14, KIF1A, KIF1B, KIF1C, KIF20A,
KIF23, KIF26A, KIF26B, KIF27, KIF2C, KIF3C, KIF5A, KIF5B, KIF5C, KIRREL2, KL, KLC2, KLF17, KLF7, KLHDC8A, KLHL26, KLHL31, KLHL38, KLHL42, KLK3, KMT2E, KPRP, KRT14, KRT17, KRT2,
KRT28, KRT33A, KRT37, KRT4, KRT6C, KRT76, KRT86, KRTAP10-11, KRTAP4-12, KRTAP4-6, KRTAP9-6, KRTAP9-7, L1CAM, L3MBTL2, L3MBTL3, LAMA1, LAMA2, LAMA3, LAMA4, LAMB1, LAMB3, LAMB4, LANCL3, LAPTM4B, LAPTM5,
LARGE1, LATS1, LCAT, LCLAT1, LCN8, LDHA, LDLRAD3, LEPR, LGALS4, LGI3, LHX5, LIG1, LILRA5, LIM2, LIMCH1, LIN37, LIPH, LIPT1, LLGL1, LLGL2, LLPH, LMAN1L, LMF2, LMLN, LMTK2,
LNP1, LOXL2, LPIN1, LPIN3, LPO, LRAT, LRATD2, LRBA, LRCH2, LRCH3, LRFN3, LRGUK, LRIT1, LRP1, LRP2, LRP4, LRP6, LRRC10, LRRC3C, LRRC4B, LRRC59, LRRC66, LRRC71, LRRK1, LRRK2,
LRRN1, LRRN3, LRRN4, LRRN4CL, LSR, LTBP4, LTF, LY6K, LY75, LYPLA1, LYST, MACF1, MACO1, MAD1L1, MADD, MAFG, MAGED1, MAGEE1, MAN2B1, MAN2B2, MANEAL, MAP2K3, MAP3K12, MAP3K4, MAP3K9,
MAP4K1, MAP7D1, MAPK4, MAPK8IP1, MAPK8IP2, MAPKBP1, MAPRE1, MAPT, MARCHF4, MARCO, MARS2, MARVELD3, MAST1, MAST4, MBD2, MBTPS1, MCF2L, MCHR1, MCM8, MCMBP, MDGA2, MDN1, ME2, MEAK7, MED12L,
MED24, MED26, MEGF10, MEIS1, MELTF, MEP1B, MERTK, METTL13, METTL8, MEX3A, MEX3C, MFGE8, MFN2, MFSD6, MGAT1, MGRN1, MIA, MIB1, MIB2, MICAL2, MICALL1, MIEF1, MINAR1, MINDY2, MIX23,
MKS1, MLH3, MLPH, MMP12, MMP17, MMP9, MMRN1, MOB3A, MOCOS, MOCS1, MOG, MON1B, MPC2, MPDZ, MPL, MRC2, MRGPRX2, MRPS18A, MRPS5, MS4A8, MSC, MSH5, MSLN, MSR1, MSRA,
MTCL1, MTCL2, MTF2, MTHFD1, MTO1, MTOR, MUC16, MUC17, MUC19, MUC2, MUC3A, MUC3B, MUC4, MUC5AC, MUC5B, MUC6, MUCL3, MUTYH, MVK, MX2, MXRA5, MYCBP2, MYF5, MYH14, MYH2,
MYH6, MYH7, MYH8, MYH9, MYO15A, MYO18A, MYO18B, MYO1C, MYO5B, MYO7A, MYO7B, MYO9A, MYO9B, MYOC, MYOF, MYOM1, MYORG, MYT1, NAA35, NACA, NALCN, NALF2, NANOGNB, NANP, NAPSB,
NAV3, NBEAL2, NCAM1, NCAM2, NCF2, NCK2, NCOR1, NCR3, NCSTN, NDN, NEB, NEBL, NECTIN4, NEDD1, NEDD4L, NEFL, NEK10, NEK2, NEO1, NEURL4, NFATC1, NFATC2, NFE2L1, NFIA, NFIB,
NFRKB, NHS, NIBAN2, NID1, NID2, NIPA1, NIPBL, NISCH, NKAPL, NKG7, NKX2-4, NKX2-6, NLGN1, NLGN2, NLGN4Y, NLRC3, NLRC5, NLRP6, NOCT, NOD1, NOL4, NOS1, NOS1AP, NOS3, NOSTRIN,
NOTCH2, NOTCH2NLA, NOTCH4, NOVA2, NPAT, NR2C2, NR2F2, NR4A2, NRAP, NRAS, NRF1, NRP1, NRROS, NSA2, NSD3, NSG2, NT5DC3, NTMT2, NTN1, NTNG2, NTRK3, NTSR1, NUBPL, NUDT10, NUDT13,
NUDT17, NUFIP2, NUMA1, NUMBL, NUP160, NUP188, NUP210L, NUP98, NWD2, NXF1, NXPH2, OAS1, OAT, OBSCN, OC90, OCA2, ODF2L, OFD1, OGA, OGDHL, OGG1, OIT3, OPA1, OR10H1, OR10P1,
OR11H6, OR11L1, OR1J4, OR1K1, OR2A12, OR2H1, OR2T4, OR4C15, OR4D11, OR51A2, OR52I2, OR52L1, OR56A4, OR56B4, OR5C1, OR5I1, OR5K2, OR5V1, OR6B2, OR7D2, OR8H3, OSBP2, OSBPL5, OSBPL8, OSGIN1,
OSMR, OTOG, OTOP3, OTUD7B, OVGP1, OXA1L, OXCT2, OXSM, P2RX3, P3H2, P4HB, PABPC5, PACS1, PADI4, PAIP1, PAK3, PALB2, PALD1, PALM, PAMR1, PAPOLA, PAPOLG, PAPPA2, PAQR8, PARG,
PBX4, PCBP2, PCBP4, PCCA, PCDH10, PCDH12, PCDH17, PCDH20, PCDH8, PCDHA1, PCDHA11, PCDHA12, PCDHA13, PCDHA4, PCDHA7, PCDHAC2, PCDHB10, PCDHB11, PCDHB14, PCDHB15, PCDHB18P, PCDHB2, PCDHB3, PCDHB5, PCDHB6,
PCDHB7, PCDHB8, PCDHG@, PCDHGA10, PCDHGA11, PCDHGA12, PCDHGA2, PCDHGA3, PCDHGA4, PCDHGA6, PCDHGA8, PCDHGB1, PCDHGB2, PCDHGB3, PCDHGB6, PCDHGB7, PCDHGC3, PCED1A, PCED1B, PCM1, PCNT, PCNX3, PCOLCE2, PCSK5, PCSK6,
PCSK7, PDCD11, PDCD2L, PDE1A, PDE1B, PDE3A, PDE4A, PDE4DIP, PDE6C, PDF, PDILT, PDPN, PDYN, PDZRN3, PELI3, PER2, PER3, PFKP, PGA4, PGA5, PGAP6, PGBD1, PGC, PGLYRP2, PHC1,
PHC3, PHF2, PHF20L1, PHF8, PHGDH, PHIP, PHOX2B, PHRF1, PHYH, PICK1, PIGG, PIGW, PIK3C3, PIK3R3, PIM3, PITPNM3, PIWIL4, PKD1, PKD2L1, PKDCC, PKLR, PKNOX2, PKP2, PLA2G2D, PLA2R1,
PLAGL2, PLAT, PLCH1, PLCZ1, PLD2, PLEC, PLEKHB2, PLEKHG1, PLEKHM2, PLPP3, PLTP, PLXNA3, PLXNA4, PLXNB1, PLXNB2, PLXND1, PML, PMS2, PNLIPRP1, PNMA3, PNPLA7, POC1B, PODXL, POGLUT2, POLDIP3,
POLK, POLL, POLR1A, POLR1F, POM121L2, POT1, POTEC, POTED, POTEJ, POU1F1, POU4F3, POU6F2, PPARGC1B, PPEF1, PPFIA3, PPFIBP1, PPFIBP2, PPIG, PPIL4, PPL, PPM1B, PPM1H, PPP1R12B, PPP1R16B, PPP1R26,
PPP2R1A, PPT1, PPTC7, PPWD1, PRAM1, PRC1, PRDM10, PRDM15, PRDM6, PRDM7, PREP, PREX1, PRG2, PRKAB1, PRKAG2, PRKCZ, PRKD1, PRKDC, PRKN, PRLHR, PRLR, PROM1, PRPF8, PRR25, PRSS1,
PRSS50, PRTG, PRX, PSD2, PSG2, PSMA8, PSMB6, PSMD3, PSMD9, PTBP1, PTCH2, PTGDS, PTGES3L, PTGES3L-AARSD1, PTGFR, PTGS1, PTOV1, PTPN21, PTPRB, PTPRC, PTPRJ, PTPRN2, PTPRS, PTPRT, PTPRU,
PURG, PYGL, PZP, QKI, R3HCC1L, R3HDM2, RAB11FIP3, RAB40C, RAB42, RABGAP1, RAC2, RAC3, RACGAP1, RAET1G, RAI14, RALBP1, RALGAPA1, RALGAPA2, RALGDS, RANBP10, RANBP2, RANBP3, RANBP3L, RAP1GAP, RAPGEF4,
RAPGEF6, RAPH1, RARA, RASAL2, RASEF, RASGRF1, RASGRP4, RASIP1, RASSF4, RBAK, RBFA, RBFOX1, RBM12, RBM12B, RBM14, RBM15, RBM19, RBM26, RBM44, RBMS1, RBMXL2, RBMXL3, RDH12, RECK, RECQL,
REPIN1, REV3L, RFX2, RFX8, RGPD2, RHCE, RHOBTB2, RHOQ, RHOT1, RHOT2, RIGI, RIMS1, RIPK4, RIPOR1, RNF114, RNF14, RNF149, RNF150, RNF32, ROBO1, ROBO2, ROCK1, RORA, RP1L1, RPA3,
RPAP2, RPH3A, RPL10L, RPL13A, RPS6KA6, RREB1, RRH, RRP12, RSBN1L, RSPH4A, RSPO2, RTL9, RTP2, RTTN, RUBCNL, RUNX3, RXFP3, RYR1, RYR2, RYR3, S100B, S1PR5, SACK1A, SACK1G, SACK1H,
SAGE1, SALL1, SAMD4B, SAMD8, SASH1, SBF1, SBK1, SCAF4, SCAF8, SCARA5, SCARB2, SCN10A, SCN1A, SCN2A, SCN4A, SCN9A, SCPEP1, SDHA, SDK2, SEC14L1, SEC14L3, SEC14L5, SEC16B, SEC24B, SEC31B,
SEC62, SEC63, SEL1L, SEMA3A, SEMA4G, SENP1, SEPHS2, SEPTIN14, SEPTIN8, SERINC2, SERPINA10, SERPINA3, SERPINB2, SERPINB3, SERPINI1, SETD4, SF3B2, SF3B3, SFRP2, SFSWAP, SGCD, SGCE, SGF29, SGO2, SGSH,
SGSM1, SGSM2, SGSM3, SH3BP4, SH3GL1, SH3KBP1, SH3PXD2A, SH3RF1, SHANK2, SHF, SHISA9, SHISAL1, SHPK, SHROOM3, SIAE, SIAH3, SIGLEC16, SIPA1L3, SIRPA, SIRPG, SIRT4, SKOR2, SLAMF7, SLAMF9, SLC12A6,
SLC12A7, SLC12A9, SLC13A3, SLC16A1, SLC17A4, SLC18A3, SLC1A1, SLC22A11, SLC22A15, SLC22A17, SLC22A24, SLC22A9, SLC23A2, SLC24A4, SLC25A14, SLC25A17, SLC25A18, SLC25A19, SLC25A2, SLC25A24, SLC25A28, SLC25A3, SLC25A35, SLC26A5, SLC26A8,
SLC26A9, SLC28A3, SLC29A2, SLC2A12, SLC2A3, SLC30A6, SLC34A1, SLC35D3, SLC35E1, SLC35H1, SLC36A4, SLC38A10, SLC38A8, SLC39A11, SLC43A3, SLC44A1, SLC45A1, SLC45A3, SLC47A2, SLC4A2, SLC4A3, SLC4A5, SLC4A7, SLC4A8, SLC50A1,
SLC52A2, SLC5A1, SLC5A3, SLC6A9, SLC7A10, SLC8A1, SLC8A3, SLC9A1, SLCO1B3, SLCO2B1, SLCO3A1, SLFN11, SLFN13, SLIT3, SLITRK5, SLMAP, SMAD7, SMARCA1, SMARCA4, SMC3, SMC5, SMG8, SMG9, SMNDC1, SMOC1,
SMOX, SMURF2, SMYD3, SNED1, SNRNP200, SNX31, SNX32, SNX33, SNX4, SOCS5, SOCS6, SORCS1, SORCS2, SORL1, SOX10, SOX17, SOX30, SP1, SP6, SPAG16, SPAG6, SPART, SPATA13, SPATA31D1, SPATA31D4,
SPATA31F1, SPECC1, SPEG, SPEN, SPIDR, SPINT2, SPMAP2, SPOCK1, SPOCK3, SPON2, SPRY4, SPSB1, SPTB, SPTBN2, SRGAP2, SRGAP3, SRRM2, SSC5D, SSH1, SSPN, SST, ST18, ST3GAL1, ST3GAL2, ST3GAL5,
ST6GALNAC3, STAB1, STARD13, STARD9, STAT2, STAT5B, STIP1, STK17A, STK3, STON2, STRN3, STT3A, STX11, STX2, STXBP3, STXBP5L, STYXL2, SUFU, SUN1, SUSD4, SUSD5, SV2A, SYBU, SYCE1, SYF2,
SYNE1, SYNE2, SYNGAP1, SYNM, SYP, SYT10, SYT11, SYT12, SYT15, SYT16, SYTL2, TAAR6, TACC1, TADA3, TAGLN3, TALDO1, TAMALIN, TANC1, TAOK3, TARS2, TAS2R43, TAS2R46, TAS2R8, TBC1D19, TBC1D23,
TBC1D9, TBCCD1, TBL1XR1, TBP, TBX6, TBXA2R, TCF23, TCIRG1, TDP1, TDRD1, TDRD10, TDRD6, TDRD9, TECTA, TEF, TELO2, TENM2, TENM4, TENT5A, TEP1, TET2, TET3, TEX14, TEX15, TEX2,
TEX264, TFE3, TG, TGFB1I1, TGFBI, TGIF2LX, TGM3, TGM5, THAP4, THBS1, THBS2, THG1L, THOP1, THTPA, TIE1, TIMP3, TIPARP, TJP2, TLCD1, TLCD3B, TLE3, TLL1, TLN1, TLR1, TLR2,
TLR4, TM4SF19, TM6SF1, TMC2, TMED3, TMEM108, TMEM109, TMEM120B, TMEM123, TMEM126B, TMEM131, TMEM132A, TMEM132B, TMEM132C, TMEM132E, TMEM138, TMEM143, TMEM164, TMEM169, TMEM174, TMEM178A, TMEM201, TMEM214, TMEM231, TMEM237,
TMEM26, TMEM59, TMEM87B, TMLHE, TMOD3, TMPO, TMPRSS13, TMPRSS3, TMTC1, TMTC2, TMX3, TNFRSF11A, TNFRSF13B, TNFRSF21, TNFRSF8, TNIP1, TNKS, TNKS2, TNPO3, TNR, TNRC18, TNRC6C, TNXB, TOP1MT, TOR1AIP1,
TOX2, TP53BP1, TP53I13, TPCN2, TPM4, TPSB2, TPTE, TPX2, TRAF2, TRAF7, TRAK1, TRAK2, TRAM1L1, TRANK1, TRAPPC13, TRAPPC5, TRDN, TRH, TRIM26, TRIM29, TRIM31, TRIM32, TRIM35, TRIM39, TRIP4,
TRIT1, TRMT44, TRPA1, TRPM6, TSC2, TSC22D1, TSHB, TSHZ1, TSNAX, TSPAN14, TSPYL4, TSR1, TSSK6, TTBK1, TTC28, TTC33, TTC6, TTC7A, TTK, TTLL4, TTLL7, TTN, TTPA, TUBA3C, TUBA3D,
TUBA3E, TUBGCP6, TULP4, TXK, TXNRD1, TXNRD3, TYMP, U2SURP, UBA3, UBASH3A, UBE2O, UBE3D, UBE4B, UBQLN3, UBR1, UBXN2A, UGDH, UGGT1, UGGT2, UGT1A7, UGT8, UHRF1, ULK1, ULK4, UNC119B,
UNC13A, UNC45B, UNC79, UNC80, UNCX, UNG, UPB1, URB1, URGCP, UROC1, USP20, USP21, USP24, USP28, USP34, USP54, USP6, USP9X, UST, UTP20, VAMP5, VCAN, VCPIP1, VILL, VPS13A,
VPS13C, VPS26C, VPS8, VRTN, VWA3A, VWF, WAPL, WARS1, WDFY1, WDFY3, WDFY4, WDR20, WDR3, WDR49, WDR53, WDR62, WDR64, WDR72, WDR76, WDR87, WDR90, WEE1, WEE2, WIF1, WIZ,
WNK1, WNK2, WNT1, WNT5A, WNT6, WNT7A, WNT9A, WSCD2, WWP2, WWTR1, XAB2, XDH, XIRP2, XKR5, YJEFN3, YTHDC2, YTHDF2, YWHAE, YY1, ZBED5, ZBTB10, ZBTB14, ZBTB20, ZBTB32, ZBTB34,
ZBTB38, ZBTB4, ZBTB45, ZBTB7A, ZC3H12B, ZC3H14, ZC3H7B, ZCRB1, ZDHHC9, ZEB2, ZFAND2A, ZFAND4, ZFC3H1, ZFHX3, ZFP28, ZFP37, ZFP90, ZFR2, ZFX, ZFYVE16, ZHX2, ZKSCAN5, ZMYM4, ZMYND15, ZMYND8,
ZNF100, ZNF106, ZNF117, ZNF12, ZNF132, ZNF134, ZNF135, ZNF140, ZNF16, ZNF223, ZNF224, ZNF225, ZNF233, ZNF235, ZNF236, ZNF251, ZNF256, ZNF282, ZNF285, ZNF292, ZNF296, ZNF311, ZNF318, ZNF324B, ZNF34,
ZNF347, ZNF350, ZNF354A, ZNF365, ZNF366, ZNF385D, ZNF391, ZNF407, ZNF408, ZNF462, ZNF468, ZNF473, ZNF497, ZNF503, ZNF510, ZNF517, ZNF536, ZNF540, ZNF547, ZNF549, ZNF557, ZNF560, ZNF567, ZNF568, ZNF570,
ZNF610, ZNF618, ZNF624, ZNF628, ZNF638, ZNF644, ZNF653, ZNF654, ZNF672, ZNF682, ZNF7, ZNF701, ZNF705G, ZNF707, ZNF737, ZNF746, ZNF765, ZNF774, ZNF785, ZNF788P, ZNF792, ZNF831, ZNF835, ZNF839, ZNF841,
ZNF843, ZNF850, ZNF852, ZNF862, ZSCAN1, ZSCAN10, ZSCAN12, ZSCAN25, ZSCAN29, ZSCAN32, ZSCAN4, ZSCAN5DP, ZSWIM4, ZSWIM5, ZSWIM6, ZSWIM8, ZYG11A
